# CEBPB_C2C12_mm9_1

Organism: Mus musculus (genes given as human orthologs)
Source: Harmonizome dataset ENCODE Transcription Factor Binding Site Profiles
Set type: transcription factor binding site profile
Association: gene-transcription factor binding site profile associations by binding of transcription factor near transcription start site of gene in cell line
Measurement: transcription factor DNA-binding by ChIP-seq

Genes (1321):
TXLNB ATP7B BHLHE41 TRIM11 ZFYVE26 RAD21 NFIB ST3GAL2 RNU12 ETF1 PCBP1 CP CLIC4 PABPC1 H2AC15 OSMR NDUFAF2 TPCN1 NT5DC3 RAB39B BTN1A1 SMG8 COPE CCDC97 TNC
CCNT1 DDX5 PSEN1 GPCPD1 ATF4 HOXA11-AS BLNK KLC1 PTEN LENG9 ITPR3 FAM174C ZNF428 EPRS1 TOR3A HMGXB3 SGPP1 GARS1 AOX1 FRRS1 PPP2R5A ZNF266 GOLPH3L ARHGEF40 MNT
TPD52L1 SARS1 EIF2S2 SELENOI ZCCHC2 PRDM2 NUDT21 AKR1B1 DDX49 STAM H2BC6 MIDEAS RANBP2 GRHL2 IFI16 MIIP FEM1C MSANTD3 TTLL1 ITPRIP SLC35E3 SELENOF DLD WDR90 CYB5D2
TEDC2 PKIA AFG3L2 ANXA1 WNT1 CNTROB PDAP1 MYC MFSD8 MATR3 PPP1R10 SSR1 ABRAXAS1 TIAM1 PLK4 STAT3 MFSD11 SEC63 HAS2 HSPA14 NDUFA13 SAMD8 SF1 DCK CACUL1
SYNGR2 BLOC1S4 DPYSL3 DHX33 CCP110 PIM3 OCIAD1 ARHGEF2 TCP11L2 GLIPR1 USP8 TNFRSF1A IL6R CCDC22 PTPRK MLC1 TECR EIF4A2 ZNF316 NDUFS7 DNAJC27 ANKMY2 INSRR H2BC9 SPI1
LMBRD1 GSG1 SSU72 PPIA RAB33B RBM4 BIN1 H2AC7 ARL1 CDC14A RAB40C JAGN1 H2BP2 RFXANK LTA4H TUBA1A SCRIB CERKL MTCH2 ACP2 PGK1 CYB5R4 VAPB ZC2HC1A XBP1
CD53 GLIPR2 VIM DENND1B TIMP1 H4C14 PLEKHH3 PCF11 DUSP16 PTPRS LMO4 H2AC14 SARS2 JOSD1 ANKHD1 CREB5 TMEM258 USP2 TNRC18 CAPN10 ARID4A TARS1 GTF2F1 TDRD3 WDR7
MROH1 CYP27A1 ARID5A COASY PCNX4 FLOT1 TGFBI BTF3L4 SNRK MBNL2 HNRNPUL2 DTNBP1 TK1 RCC2 PEX16 UQCR10 LRTM1 RENBP RPL13A TNFRSF1B DCAF6 ST7 APOB IFRD1 DNAI2
OGT CYP24A1 TMEM33 SLC25A37 GJB4 ATAD2 ESRRA PRMT5 ZZEF1 HDLBP PKN3 MARCHF6 USP36 HMGN2 HNRNPH1 MIR29A SLC25A27 TCF3 KIRREL1 PCDHGB5 CALCRL DLX4 AIG1 SERP2 GMEB2
H6PD HNRNPA2B1 TRIM41 DLGAP5 SF3B2 ABCA5 H1-4 AKAP13 NR4A2 NAT10 GADD45A SUCO MFSD2A DYNLT2B SLC25A18 CBX4 SH2B2 RAD51B TUBB6 SPIRE2 BAZ1B LOC100505841 SH3BP4 ZRSR2P1 TOP1
ARF5 MORC3 QTRT2 CKAP2L TRAPPC1 CHD2 LRRC14 ZNF526 ECHDC3 PSME3 ZNF697 GRM8 EIF4EBP2 NMNAT2 TCTA RUSC2 OPLAH R3HCC1L PLS3 PHAF1 PGS1 JMJD8 BNIP1 FAM107B MIS18BP1
PURB TUBA1C KIFC1 TRIM56 ZNF18 CANX OTUD7B HS2ST1 SACM1L RNF149 RUVBL2 GPR149 SMIM3 IL3RA PXK ABCB8 PRKAG1 FTL SH3BP5L ATF1 HACD2 GPAT3 FLNA GYS1 MMP19
SPTY2D1 CCN3 ZFHX4 GBP2 NFAT5 GADD45B TNFAIP6 SYT17 ZDHHC24 FBXO42 COX5A PTP4A1 ACADSB NAPEPLD FAM13B PIM1 PLIN3 SEL1L CAMK2N2 FETUB MAP3K3 EIF2B5 NFKBIA HNRNPL GOT1
GNS HIGD2A GAS2 CNOT12 SAMHD1 ELOVL1 CHRND RPS24 FUT7 MOB4 ORAI2 EXTL3 S100A14 SRFBP1 TAF15 TWIST2 ATXN2L SLC9A9 APC DDB2 HSPB1 BMP8B ZFC3H1 DEGS1 RMP64
RECQL4 TNK2 DHRS9 PRAF2 DUS3L AHI1 NSA2 CHAC1 PDRG1 COA3 CHEK1 LETM2 H2BC4 C8orf48 NEURL4 VPS26A NAXD SLC10A3 POU2AF1 MAN2C1 SLC17A4 KLHL21 TMC8 BLCAP BRCA1
MACROD1 SLC33A1 TMX4 WBP1L CNTD1 H3C3 GAS1 NFE2L2 OPTN SFR1 THAP2 TYRO3 RPL39 SLC35E2A IDS SBSN ATP6V0A1 GNL1 LIPT2 GPR35 SIK3 AASDHPPT GCDH RPS15 MMD
PEX10 TIMM8B CHRNA1 GLA TSPAN11 COL12A1 RPL23 MORF4L2 MDN1 ODR4 SPHK2 ATG10 IL1R1 ANKRD10 PRR13 WBP2 MTHFR KIF13A DNAI7 FN1 TTC39B ZNF212 H2AJ FNBP4 POLR3E
PRKX DEPDC5 CSNK1D H3C4 LONRF1 SDHB CDC42SE1 PSMB3 PARP8 ZNF341 DTYMK STX6 MTHFD2 ATF6 DHRS7 KLHL1 PLSCR4 ITIH1 CLCN6 ORMDL2 CDC42EP2 BCL2L15 C12orf57 H4C8 DDIT3
ZWINT FAM13C BIVM H3C8 SFXN3 PLD1 PRMT3 ARHGAP24 SNORA2B CLINT1 SSNA1 DPH5 JUP H2BC3 FAM111A SMC4 TXLNG GCLC DYNAP RAB5B IMPACT RHOQ TBC1D13 IGSF23 RABGGTA
FANCL RAB1A SIN3A POLR2A UBR4 SPRYD4 GCC1 NTN4 CLCA1 PLA1A RAB3IP YBX3 NUDT13 ILF2 MORF4L1 CLEC2D TFDP1 DPAGT1 SRGN MSL1 ID2 MAP2K3 MRI1 TM9SF4 H2AC25
CCNY NOL8 CIART ATP6V1G2 IFT56 WDR82 ADGRL3 VEZF1 MRPL49 CLCF1 HLX SFPQ HERPUD1 ACSL1 ANKRD40 ASB5 FHL2 NFKBIZ SOCS6 MDC1 NDUFS3 ARMC5 TSSK6 EIF4EBP1 MYD88
RAD51 TXNIP H2AC4 LOXL2 SEMA4C LATS2 RIN3 DSE RIMOC1 TXN2 ITGA3 TNS2 IRF2 PTPN12 HEXIM1 BCR ANGPT1 SEPHS2 KXD1 NQO2 UQCRQ SNORA81 TXN ABCC3 ZNF516
USP44 LIAS RNMT SLC7A11 TULP3 CCDC9B NEAT1 SNX5 ESYT2 UBB SFRP4 NPM3 RAB2A TMEM192 H4C16 FIP1L1 BLOC1S6 IKZF5 ZBTB44 S100PBP ARHGAP35 PKMYT1 MYO1B SNORA21 ANAPC2
PITPNB EIF3C LZTFL1 PPM1F MGST2 PLEKHG2 SMAD7 EIF4A1 PPP1R14B CPSF4 BCAT1 SUMO1 PTBP3 PINK1 KRT80 PSTPIP2 TLR4 XTBD1 PSMB2 ADH7 PTPRE GTSF1 H4C11 CD320 MTA3
CSNK1G2 SPARCL1 ECHS1 DNM3OS SDHD ZBTB10 ACVR2A C21orf91 ALOXE3 MRFAP1 ZHX2 LARP1 EXOC6B KIFBP SACS PTK2B FBXO11 TMED2 ATG9B RREB1 MTHFD1L SNX33 FAM168A DDX50 CDH10
F2R CABP1 POLR2M THEM6 UVSSA CHKA PRICKLE1 ABCA12 RPL18 TLR5 FOXF2 RHOC CPQ MRPL51 CENPL SBF2 FOSL1 MPP4 ERI3 GTF3C6 ESYT1 PLEC MCM3 SUV39H2 GTPBP4
EHD1 LOX TNFAIP2 SLC26A2 ATRNL1 DYNLT4 MARS1 INHBB NECTIN3 BCL6 TTC9C ZBTB48 ZBED3 DCAF11 COMMD4 SERPINI1 ATL3 ZFAND4 KBTBD4 TRIB2 CTBS TOR1AIP1 ZNF519 PANX1 PCDHGB1
YEATS2 ADGRG3 THUMPD1 SH3PXD2B TRIB3 CDK19 AKTIP CUTC COQ9 CCNL1 EPHA1 AFMID STMN1 CENPB BPIFC KBTBD3 RPL3 IAH1 G6PC3 RC3H2 UBE2D3 DPP9 PUS3 PEF1 POLE3
TXNDC12 BRD4 BCL6B PLIN2 STEAP2 IER2 CCDC47 XPOT HACD1 CANT1 SGO1 MIR760 HSD17B7 NCAPD2 ATP6V1G1 TSPOAP1 MNDA CCN4 HAX1 PPP1R15B MASP1 SMPDL3B DPH3 B3GNT1 H2BC8
PRTG H2BC15 RHOA DRAM1 ADIPOQ LGALS3 GLIS3 WDR41 ERO1A OGFOD1 NRDC ZNF706 FKBP15 LRRC4C FAIM SPATA1 COX15 PDZD7 DPY19L4 PSMD5 DGAT1 IL18RAP RANGAP1 AKAP7 PYCR1
PLSCR2 SPEN RAD23B BRAP HBP1 ANG SLAIN2 MRPL54 NUMB ART3 KRT8 COL8A1 FTSJ1 RRP15 HOXC13 FLVCR2 TRMT10A PEX5 FUCA1 TOMM6 MAL2 FRAT2 SHC1 DRC10 RABGEF1
ARID2 APOL2 CREB3L1 AACS HMBS MRPL52 BORCS8 CALHM5 TBC1D17 KIF14 ARSB H2AC6 IFT80 C1QBP POGLUT2 XRCC6 TEX261 DARS2 MRPS12 E4F1 GPR153 GNG5 CAMKMT IFITM2 MEIG1
ZGRF1 SPRR1B DIDO1 AMPD2 JDP2 MBD6 NAB2 FYN OTULIN RNU11 CD44 IGFBP6 C17orf107 NFKBIL1 VASP MIA2 CLEC12A EID2B RO60 ORM1 RNF166 HERPUD2 NUPR1 MIR301B ZUP1
TOR1AIP2 CACNB2 DDX42 KDM7A H2AZ2 STARD5 NEK6 PRPF31 FITM2 USP49 DLEU2 HSPA5 BRIP1 ATOH1 DVL2 NNAT NFIL3 KDM6B TBL1X SPINK13 NOP16 ACAD9 RPS20 STON1 MTTP
LITAF PRDX1 BTBD19 TIGIT FAM193A TOMM40 ISG20 PTGS2 RAB5IF BIRC5 NAGK CIAPIN1 KLHDC10 CDNF PIMREG NNT TMCO6 HIPK3 MUC20 DERL2 HSPA9 MPC2 BBS5 HIKESHI XRCC5
ALDH18A1 PDSS1 PNPLA2 ANKMY1 CCDC107 MSMO1 JUNB MIMS1 H4C9 ZNF32 SUSD6 AP5S1 CCN1 SNORD43 UGDH BECN1 BLOC1S1 PRKAR1A TLE1 TNFAIP3 KLHL24 H3C2 PRDX6 PDCD10 FAM234A
ARHGEF1 PER1 MEIS1 YIPF2 LACC1 SEPTIN2 ABCC5 CSNK1A1 BCLAF1 ASGR1 SETD5 ZC3H10 CRY2 CYP51A1 TRIB1 NUP35 MAGEB3 TBCE ATN1 HJURP GLT8D2 HDAC5 VPS36 BHLHE40 CSDE1
ZFAND3 DUS1L PGM2 AARS1 CPOX CEP295 ETFRF1 LARP7 ZBTB7A HNRNPF MIR30A ESR1 RUNX3 TMPRSS11F PALM3 SCAF11 SEC23IP PFDN4 MARK2 KPNA1 DNAJB6 ITIH4 H2AC13 TACO1 ALG11
ENC1 FES SPOP AAAS EXT2 SLC38A7 ADCY8 MID1IP1 CCNG2 KLF13 DDX25 NIBAN2 YARS1 H2BC26 TPD52L2 PLXDC1 TMC6 EVI5L MEOX2 TGIF1 TMEM237 COTL1 HDAC1 SEC61A2 C9orf43
H2BC13 LTBR NUF2 ERCC8 GPT2 ZNF326 TSPAN31 UCHL5 PSAT1 UBALD2 DESI1 PHC3 NBR1 RNASEK STK40 SCML4 TNFSF4 IL20RA CEP120 BCDIN3D H2AC8 OXNAD1 LRRC73 TCIRG1 WWTR1
RIOK2 HOXA1 SNORD2 UGP2 GDF15 DNPEP ADIPOR1 PRR3 DUSP6 ARID5B ATP5MJ SNORA33 PCDHGC3 UBE2F KANSL2 GGTA1P GINS1 VPS28 NUAK2 ING5 LASP1 CD9 SLC1A4 CCT4 C11orf86
FADS3 LSM14A ABHD11 EBAG9 MX1 KNL1 AMZ2 CALD1 PIK3CB THEM4 ZNF623 MAN1B1 TTI2 GBA1 RHOBTB1 C11orf97 CTSL NSUN4 BLTP3A MAPK14 LRIF1 RTN4 KAT7 RPS6KA4 CYTH1
EPB41 TTC21B FSTL1 F7 PPT1 GEMIN5 ANGPTL4 LARS1 RPL10A LIPN RBM33 POLDIP3 TIMM29 ACSS2 KIAA0232 FARP1 ORMDL3 ANKRD1 STIL UBR3 STK25 LRRC61 RPS6KB2 RBM39 NR1D1
NARS1 OLR1 TAF2 RNF13 ACAT2 RNASE4 DEPP1 ANP32B TEX22 CDC16 SMAD1 FCRLB EIF1 TNNI3K APBA3 RHEB FDXR CCDC174 NSMAF SKIL MAFF SLC25A30 SRSF7 SLC31A1 TRAM1L1
ACTN3 CYB5D1 MTF1 ACAD10 CARS1 DEDD2 CTPS2 CLCC1 H4C3 ATP1A3 AEBP1 HBS1L TFIP11 NGEF MTNR1A CCDC191 CHD1 PTPN23 IARS1 ABCF2 SNORD12 ARL6IP5 PPP1CC TLCD3B DUSP13B
NTRK1 PPL PTGR3 PLEKHH2 TSNAXIP1 CAST TPR HNRNPH2 GGACT SEPTIN8 TRIP6 ATP6V1F GOSR1 CD2BP2 MAP3K20 LRRC59 SLC19A2 SHMT2 LMAN2 ADAMTSL4 SRSF2 GARIN4 CTU2 MPG CDK4
FOXO3 FAU H2BC7 ESD MGME1 RAB21 GSK3A SLPI ALDH1L2 H4C1 SERPINF1 CDK2AP2 MOCOS ATF3 GFM2 GJA1 CLK4 HNRNPH3 SPRY4 AVEN COP1 PLIN4 SARNP CACNA1F GSTT1
ZNF672 CNPY3 H3C7 SYNCRIP SESTD1 ALG1 DCAKD MTAP CBX3 GGNBP2 ASCL5 RANBP10 TMBIM6 CDKN1B C15orf62 SREBF2 MLLT11 FOXS1 DMAC1 FBXO32 NMT1 TMEM62 C5orf52 FYRD1 HOXA11
SQSTM1 CHADL NXN MAP3K8 STAT1 ACAA1 KLF10 TMEM220 UBE2M DUSP18 HAT1 H1-3 NFX1 ITGB7 H4C6 RPL9 PRKAG2 CTDSPL2 CAMP COQ5 PATE1 PATL1 H4C12 HMOX1 RMRP
PIP5K1A DLX1 DAPK3 THCYTX PAWR KLF5 PAFAH1B2 ZMAT5 SLC20A1 RBFOX2 MIS12 TINAGL1 SNX24 TFPT YWHAG CEBPB IL6 CD47 RPL41 USP43 RTN3 TRIM16 BZW2 COX19 DDX19B
BACC1 ING1 GRHL3 NUP107 GTPBP1 NEU2 SDAD1 ZNF707 XKRX FMC1 SFN NPR1 ATF7 NDRG1 CYP8B1 FLT1 BUD31 AGBL5 ATG16L1 TRAM2 BAALC NAA38 CKS1B ATP13A3 PRXL2C
TMEM9 MIR130B SIL1 HNRNPU SLC38A2 ETV6 EAPP SCN3A ECPAS SPRED1 PCSK2 ABCA8 SLC16A14 HSPA8 CEP95 CENPP RPIA SMARCAD1 PRSS22 UBR5 WDR36 TBC1D15 FEN1 CYP39A1 KLHL12
H4C4 CASK PLEKHG3 DHRS7B DNAJB9 PTCD1 MED1 ENAH IP6K2 AKT1S1 PHIP SMAD6 IER3 UQCRFS1 BMS1 SLC25A28 DCLRE1C TMPO CRY1 ENPP2 PREPL
